Set: gnl3
Species: Homo sapiens
Database: Harmonizome dataset GeneRIF Biological Term Annotations
Description: guanine nucleotide binding protein-like 3 (nucleolar). The protein encoded by this gene may interact with p53 and may be involved in tumorigenesis. The encoded protein also appears to be important for stem cell proliferation. This protein is found in both the nucleus and nucleolus. Three transcript variants encoding two different isoforms have been found for this gene. [provided by RefSeq, Nov 2010] (NCBI Entrez Gene Database, 26354)
Set type: biological term
Association: gene-biological term associations from literature-supported statements describing functions of genes
Measurement: association by literature curation

Genes (2):
- GNL3 (G protein nucleolar 3)
- SPCS1 (signal peptidase complex subunit 1)
